competitive fitness: decreased (part 6 of 27)
Saccharomyces cerevisiae S288C, Saccharomyces Genome Database phenotype annotations

The ability of a mutant strain to grow or survive under conditions of direct competition with wild type or other mutants.

Child terms with annotated genes: competitive fitness: decreased (ethanol) (1102); competitive fitness: decreased (nystatin) (126); competitive fitness: decreased (sodium chloride) (94); competitive fitness: decreased (galactose) (20); competitive fitness: decreased (glucitol) (15)

Genes whose perturbation gives this phenotype, continued:
- DYN3 (dynein light intermediate chain): null, competitive growth, minimal medium, Relative fitness score: 0.982 PMID:18622397; null, homozygous diploid, competitive growth, glycerol medium (YPG) PMID:23103169; null, homozygous diploid, competitive growth, rich medium (YPD) w/6% ethanol (ETH) PMID:23103169; 1 more
- EAF1: null, heterozygous diploid, competitive growth, YPD, Relative fitness score: 0.974 PMID:15716499; null, homozygous diploid, competitive growth, YPD, Relative fitness score: 0.875 PMID:15716499; null, competitive growth, minimal medium, Relative fitness score: 0.729 PMID:18622397; 5 more
- EAF3: null, competitive growth, minimal medium, Relative fitness score: 0.933 PMID:18622397; null, homozygous diploid, competitive growth, YPD PMID:23103169; null, homozygous diploid, competitive growth, rich medium (YPD) w/6% ethanol (ETH) PMID:23103169; 2 more
- EAF6: null, competitive growth, minimal medium, Relative fitness score: 0.858 PMID:18622397; null, homozygous diploid, competitive growth, YPD PMID:23103169; null, homozygous diploid, competitive growth, rich medium (YPD) w/6% ethanol (ETH) PMID:23103169; 1 more
- EAF7: null, homozygous diploid, competitive growth, YPD, Relative fitness score: 0.925 PMID:15716499; null, homozygous diploid, competitive growth, YPD (16 h) PMID:16738548; null, competitive growth, minimal medium, Relative fitness score: 0.884 PMID:18622397; 5 more
- EAP1: null, homozygous diploid, competitive growth, YPD, Relative fitness score: 0.894 PMID:15716499; null, competitive growth, minimal medium, Relative fitness score: 0.938 PMID:18622397
- EAR1: null, competitive growth, minimal medium, Relative fitness score: 0.965 PMID:18622397; null, homozygous diploid, competitive growth, synthetic complete medium (SC) PMID:23103169
- EAT1: null, competitive growth, minimal medium, Relative fitness score: 0.999 PMID:18622397
- EBS1: null, competitive growth, minimal medium, Relative fitness score: 0.985 PMID:18622397; null, homozygous diploid, competitive growth, synthetic oak exudate medium (OAK) PMID:23103169
- ECI1: null, competitive growth, minimal medium, Relative fitness score: 0.972 PMID:18622397
- ECM1: null, competitive growth, minimal medium, Relative fitness score: 0.997 PMID:18622397; null, homozygous diploid, competitive growth, YPD PMID:23103169; null, homozygous diploid, competitive growth, glycerol medium (YPG) PMID:23103169; 2 more
- ECM11: null, competitive growth, minimal medium, Relative fitness score: 0.998 PMID:18622397
- ECM13: null, competitive growth, minimal medium, Relative fitness score: 0.957 PMID:18622397
- ECM14: null, competitive growth, minimal medium, Relative fitness score: 0.997 PMID:18622397; null, homozygous diploid, competitive growth, synthetic complete medium (SC) PMID:23103169
- ECM15: null, competitive growth, minimal medium, Relative fitness score: 0.99 PMID:18622397; null, homozygous diploid, competitive growth, synthetic oak exudate medium (OAK) PMID:23103169
- ECM16 (ATP-dependent RNA helicase ECM16): reduction of function, competitive growth, minimal medium, Relative fitness score: 0.985 PMID:18622397; overexpression, competitive growth, decreased abundance within the barFLEX overexpression collection arrayed after 20 generations of poo PMID:23050238
- ECM18: null, homozygous diploid, competitive growth, YPD, Relative fitness score: 0.948 PMID:15716499; null, homozygous diploid, competitive growth, YPD (16 h) PMID:16738548; null, homozygous diploid, competitive growth, YPD PMID:23103169; 3 more
- ECM19: null, competitive growth, minimal medium, Relative fitness score: 0.989 PMID:18622397
- ECM2: null, competitive growth, minimal medium, Relative fitness score: 0.997 PMID:18622397; null, homozygous diploid, competitive growth, glycerol medium (YPG) PMID:23103169
- ECM21: null, competitive growth, minimal medium, Relative fitness score: 0.995 PMID:18622397
- ECM22: overexpression, competitive growth, decreased abundance within the barFLEX overexpression collection arrayed after 20 generations of poo PMID:23050238
- ECM23: overexpression, competitive growth, decreased abundance within the barFLEX overexpression collection arrayed after 20 generations of poo PMID:23050238
- ECM25: null, systematic mutation set, synthetic medium (minimal +his/leu/ura medium) PMID:12140549; null, competitive growth, minimal medium, Relative fitness score: 0.997 PMID:18622397; overexpression, competitive growth, decreased abundance within the barFLEX overexpression collection arrayed after 20 generations of poo PMID:23050238
- ECM27: overexpression, competitive growth, decreased abundance within the barFLEX overexpression collection arrayed after 20 generations of poo PMID:23050238
- ECM3: null, competitive growth, minimal medium, Relative fitness score: 0.997 PMID:18622397; null, homozygous diploid, competitive growth, synthetic complete medium (SC) PMID:23103169
- ECM30 (Ecm30p): null, systematic mutation set, alkaline conditions (pH 8) PMID:12140549; null, systematic mutation set, synthetic medium (minimal +his/leu/ura medium) PMID:12140549; null, competitive growth, minimal medium, Relative fitness score: 0.937 PMID:18622397; 2 more
- ECM32: null, systematic mutation set, synthetic complete medium (SC) PMID:12140549; null, competitive growth, minimal medium, Relative fitness score: 0.97 PMID:18622397
- ECM33 (Ecm33p): null, heterozygous diploid, competitive growth, YPD, Relative fitness score: 0.949 PMID:15716499; null, homozygous diploid, competitive growth, YPD, Relative fitness score: 0.933 PMID:15716499; null, homozygous diploid, competitive growth, YPD (16 h) PMID:16738548
- ECM34: null, competitive growth, minimal medium, Relative fitness score: 0.977 PMID:18622397
- ECM7 (Ecm7p): null, competitive growth, minimal medium, Relative fitness score: 0.963 PMID:18622397; null, homozygous diploid, competitive growth, synthetic complete medium (SC) PMID:23103169
- ECM8: null, competitive growth, minimal medium, Relative fitness score: 0.699 PMID:18622397
- ECM9: overexpression, competitive growth, decreased abundance within the barFLEX overexpression collection arrayed after 20 generations of poo PMID:23050238
- ECT1: null, competitive growth, minimal medium, Relative fitness score: 0.958 PMID:18622397
- EDC1: null, competitive growth, minimal medium, Relative fitness score: 0.994 PMID:18622397
- EDC3: null, competitive growth, minimal medium, Relative fitness score: 0.99 PMID:18622397; null, homozygous diploid, competitive growth, rich medium (YPD) w/6% ethanol (ETH) PMID:23103169; null, homozygous diploid, competitive growth, synthetic complete medium (SC) PMID:23103169
- EDE1 (Ede1p): null, competitive growth, minimal medium, Relative fitness score: 0.982 PMID:18622397; null, homozygous diploid, competitive growth, YPD PMID:23103169; null, homozygous diploid, competitive growth, synthetic complete medium (SC) PMID:23103169; 1 more
- EDS1 (Eds1p): null, competitive growth, minimal medium, Relative fitness score: 0.932 PMID:18622397
- EEB1: null, competitive growth, minimal medium, Relative fitness score: 0.983 PMID:18622397
- EFB1: reduction of function, competitive growth, minimal medium, Relative fitness score: 0.830 PMID:18622397
- EFM2: null, competitive growth, minimal medium, Relative fitness score: 0.975 PMID:18622397
- EFM3: null, competitive growth, minimal medium, Relative fitness score: 0.99 PMID:18622397; null, homozygous diploid, competitive growth, YPD PMID:23103169; null, homozygous diploid, competitive growth, glycerol medium (YPG) PMID:23103169
- EFM4: null, competitive growth, minimal medium, Relative fitness score: 0.997 PMID:18622397
- EFM5: null, competitive growth, minimal medium, Relative fitness score: 0.992 PMID:18622397
- EFM6: null, homozygous diploid, competitive growth, YPD, Relative fitness score: 0.953 PMID:15716499; null, homozygous diploid, competitive growth, YPD PMID:23103169; null, homozygous diploid, competitive growth, rich medium (YPD) w/6% ethanol (ETH) PMID:23103169; 1 more
- EFT1: null, competitive growth, minimal medium, Relative fitness score: 0.966 PMID:18622397
- EFT2: null, homozygous diploid, competitive growth, YPD, Relative fitness score: 0.91 PMID:15716499; null, homozygous diploid, competitive growth, YPD (16 h) PMID:16738548; null, competitive growth, minimal medium, Relative fitness score: 0.92 PMID:18622397; 4 more
- EGD1: null, competitive growth, minimal medium, Relative fitness score: 0.936 PMID:18622397; null, homozygous diploid, competitive growth, glycerol medium (YPG) PMID:23103169; null, homozygous diploid, competitive growth, synthetic complete medium (SC) PMID:23103169; 1 more
- EGD2 (Egd2p): null, homozygous diploid, competitive growth, YPD PMID:23103169; null, homozygous diploid, competitive growth, synthetic complete medium (SC) PMID:23103169; null, homozygous diploid, competitive growth, synthetic oak exudate medium (OAK) PMID:23103169; 1 more
- EGT2: null, competitive growth, minimal medium, Relative fitness score: 0.991 PMID:18622397
- EHD3: null, competitive growth, minimal medium, Relative fitness score: 0.998 PMID:18622397
- EIS1: null, homozygous diploid, competitive growth, glycerol medium (YPG) PMID:23103169; null, homozygous diploid, competitive growth, rich medium (YPD) w/6% ethanol (ETH) PMID:23103169
- ELF1: null, competitive growth, minimal medium, Relative fitness score: 0.956 PMID:18622397; null, homozygous diploid, competitive growth, YPD PMID:23103169; null, homozygous diploid, competitive growth, glycerol medium (YPG) PMID:23103169; 1 more
- ELG1: null, competitive growth, minimal medium, Relative fitness score: 0.977 PMID:18622397
- ELM1: null, homozygous diploid, competitive growth, YPD (16 h) PMID:16738548; null, competitive growth, minimal medium, Relative fitness score: 0.608 PMID:18622397; null, homozygous diploid, competitive growth, YPD PMID:23103169; 4 more
- ELO1 (fatty acid elongase ELO1): null, competitive growth, minimal medium, Relative fitness score: 0.955 PMID:18622397
- ELO2: null, systematic mutation set, synthetic medium (synthetic complete - trp medium) PMID:12140549; null, competitive growth, minimal medium, Relative fitness score: 0.911 PMID:18622397; null, homozygous diploid, competitive growth, glycerol medium (YPG) PMID:23103169; 2 more
- ELO3: null, homozygous diploid, competitive growth, YPD, Relative fitness score: 0.893 PMID:15716499; null, competitive growth, minimal medium, Relative fitness score: 0.862 PMID:18622397; null, homozygous diploid, competitive growth, YPD PMID:23103169; 4 more
- ELP2: null, homozygous diploid, competitive growth, YPD, Relative fitness score: 0.867 PMID:15716499; null, homozygous diploid, competitive growth, YPD (16 h) PMID:16738548; null, competitive growth, minimal medium, Relative fitness score: 0.773 PMID:18622397; 5 more
- ELP3: null, homozygous diploid, competitive growth, YPD, Relative fitness score: 0.858 PMID:15716499; null, homozygous diploid, competitive growth, YPD (16 h) PMID:16738548; null, competitive growth, minimal medium, Relative fitness score: 0.79 PMID:18622397; 5 more
- ELP4: null, homozygous diploid, competitive growth, YPD, Relative fitness score: 0.835 PMID:15716499; null, homozygous diploid, competitive growth, YPD (16 h) PMID:16738548; null, competitive growth, minimal medium, Relative fitness score: 0.779 PMID:18622397; 6 more
- ELP6: null, homozygous diploid, competitive growth, YPD, Relative fitness score: 0.862 PMID:15716499; null, homozygous diploid, competitive growth, YPD (16 h) PMID:16738548; null, competitive growth, minimal medium, Relative fitness score: 0.769 PMID:18622397; 3 more
- EMA17: null, competitive growth, minimal medium, Relative fitness score: 0.986 PMID:18622397
- EMC1: null, competitive growth, minimal medium, Relative fitness score: 0.986 PMID:18622397; null, homozygous diploid, competitive growth, conditions that mimic Phase II of a batch fermentation (equi PMID:24040173
- EMC10 (Emc10p): null, competitive growth, minimal medium, Relative fitness score: 0.96 PMID:18622397
- EMC2: null, competitive growth, minimal medium, Relative fitness score: 0.965 PMID:18622397
- EMC3: null, homozygous diploid, competitive growth, conditions that mimic Phase II of a batch fermentation (equi PMID:24040173
- EMC4 (chaperone EMC4): null, competitive growth, minimal medium, Relative fitness score: 0.986 PMID:18622397
- EMC5: null, competitive growth, minimal medium, Relative fitness score: 0.998 PMID:18622397; null, homozygous diploid, competitive growth, glycerol medium (YPG) PMID:23103169; null, homozygous diploid, competitive growth, synthetic oak exudate medium (OAK) PMID:23103169; 2 more
- EMC6: null, competitive growth, minimal medium, Relative fitness score: 0.989 PMID:18622397
- EMI1: null, homozygous diploid, competitive growth, YPD (16 h) PMID:16738548; null, competitive growth, minimal medium, Relative fitness score: 0.988 PMID:18622397; null, homozygous diploid, competitive growth, YPD PMID:23103169; 2 more
- EMI2 (putative glucokinase): null, homozygous diploid, competitive growth, YPD (16 h) PMID:16738548; null, homozygous diploid, competitive growth, glycerol medium (YPG) PMID:23103169; null, homozygous diploid, competitive growth, rich medium (YPD) w/6% ethanol (ETH) PMID:23103169; 1 more
- EMP24: null, homozygous diploid, competitive growth, synthetic oak exudate medium (OAK) PMID:23103169
- EMP46: null, homozygous diploid, competitive growth, glycerol medium (YPG) PMID:23103169; null, homozygous diploid, competitive growth, synthetic complete medium (SC) PMID:23103169
- EMP65: null, competitive growth, minimal medium, Relative fitness score: 0.988 PMID:18622397
- EMP70: null, homozygous diploid, competitive growth, glycerol medium (YPG) PMID:23103169; null, homozygous diploid, competitive growth, synthetic complete medium (SC) PMID:23103169
- EMW1: reduction of function, competitive growth, minimal medium, Relative fitness score: 0.970 PMID:18622397
- END3: null, homozygous diploid, competitive growth, YPD, Relative fitness score: 0.921 PMID:15716499; null, homozygous diploid, competitive growth, YPD (16 h) PMID:16738548; null, homozygous diploid, competitive growth, YPD PMID:23103169; 4 more
- ENP1: null, heterozygous diploid, competitive growth, YPD, Relative fitness score: 0.965 PMID:15716499; reduction of function, competitive growth, minimal medium, Relative fitness score: 0.977 PMID:18622397
- ENT3: null, competitive growth, minimal medium, Relative fitness score: 0.966 PMID:18622397
- ENT4: null, competitive growth, minimal medium, Relative fitness score: 0.978 PMID:18622397; null, homozygous diploid, competitive growth, glycerol medium (YPG) PMID:23103169; null, homozygous diploid, competitive growth, rich medium (YPD) w/6% ethanol (ETH) PMID:23103169; 1 more
- ENT5: null, competitive growth, minimal medium, Relative fitness score: 0.999 PMID:18622397
- ENV11: null, competitive growth, minimal medium, Relative fitness score: 0.986 PMID:18622397
- ENV7 (putative serine/threonine protein kinase ENV7): null, competitive growth, minimal medium, Relative fitness score: 0.984 PMID:18622397
- ENV9: null, systematic mutation set, alkaline conditions (pH 8) PMID:12140549; null, competitive growth, minimal medium, Relative fitness score: 0.992 PMID:18622397; null, homozygous diploid, competitive growth, glycerol medium (YPG) PMID:23103169; 2 more
- EOS1: null, homozygous diploid, competitive growth, YPD, Relative fitness score: 0.882 PMID:15716499; null, competitive growth, minimal medium, Relative fitness score: 0.662 PMID:18622397; null, homozygous diploid, competitive growth, YPD PMID:23103169; 4 more
- EPO1: null, competitive growth, minimal medium, Relative fitness score: 0.996 PMID:18622397
- EPT1: null, competitive growth, minimal medium, Relative fitness score: 0.997 PMID:18622397
- ERB1: reduction of function, competitive growth, minimal medium, Relative fitness score: 0.966 PMID:18622397
- ERD1: null, systematic mutation set, alkaline conditions (pH 8) PMID:12140549; null, systematic mutation set, synthetic medium (minimal +his/leu/ura medium) PMID:12140549; null, homozygous diploid, competitive growth, YPD, Relative fitness score: 0.954 PMID:15716499; 4 more
- ERF2: null, competitive growth, minimal medium, Relative fitness score: 0.99 PMID:18622397; null, homozygous diploid, competitive growth, synthetic complete medium (SC) PMID:23103169
- ERG10 (acetyl-CoA C-acetyltransferase): reduction of function, competitive growth, minimal medium, Relative fitness score: 0.935 PMID:18622397
- ERG11 (sterol 14-demethylase): reduction of function, competitive growth, minimal medium, Relative fitness score: 0.999 PMID:18622397
- ERG13: reduction of function, competitive growth, minimal medium, Relative fitness score: 0.929 PMID:18622397
- ERG2: null, systematic mutation set, alkaline conditions (pH 8) PMID:12140549; null, homozygous diploid, competitive growth, YPD, Relative fitness score: 0.931 PMID:15716499; null, competitive growth, minimal medium, Relative fitness score: 0.78 PMID:18622397; 5 more
- ERG20: reduction of function, competitive growth, minimal medium, Relative fitness score: 0.995 PMID:18622397
- ERG24 (delta(14)-sterol reductase): null, homozygous diploid, competitive growth, YPD, Relative fitness score: 0.829 PMID:15716499; null, homozygous diploid, competitive growth, YPD PMID:23103169; null, homozygous diploid, competitive growth, glycerol medium (YPG) PMID:23103169; 3 more
- ERG25 (methylsterol monooxygenase): reduction of function, competitive growth, minimal medium, Relative fitness score: 0.921 PMID:18622397
- ERG26: reduction of function, competitive growth, minimal medium, Relative fitness score: 0.976 PMID:18622397
- ERG28: null, homozygous diploid, competitive growth, YPD, Relative fitness score: 0.825 PMID:15716499; null, homozygous diploid, competitive growth, YPD PMID:23103169; null, homozygous diploid, competitive growth, glycerol medium (YPG) PMID:23103169; 3 more
- ERG29: reduction of function, competitive growth, minimal medium, Relative fitness score: 0.995 PMID:18622397
- ERG3: null, homozygous diploid, competitive growth, YPD, Relative fitness score: 0.914 PMID:15716499; null, homozygous diploid, competitive growth, YPD (16 h) PMID:16738548; null, competitive growth, minimal medium, Relative fitness score: 0.899 PMID:18622397; 5 more
- ERG4: null, homozygous diploid, competitive growth, YPD, Relative fitness score: 0.934 PMID:15716499; null, homozygous diploid, competitive growth, YPD (16 h) PMID:16738548; null, homozygous diploid, competitive growth, YPD PMID:23103169; 5 more
- ERG5: null, systematic mutation set, alkaline conditions (pH 8) PMID:12140549; null, homozygous diploid, competitive growth, YPD PMID:23103169; null, homozygous diploid, competitive growth, rich medium (YPD) w/6% ethanol (ETH) PMID:23103169; 3 more
- ERG6: null, homozygous diploid, competitive growth, YPD, Relative fitness score: 0.94 PMID:15716499; null, competitive growth, minimal medium, Relative fitness score: 0.911 PMID:18622397; null, homozygous diploid, competitive growth, YPD PMID:23103169; 4 more
- ERG8: reduction of function, competitive growth, minimal medium, Relative fitness score: 0.953 PMID:18622397
- ERJ5: null, competitive growth, minimal medium, Relative fitness score: 0.99 PMID:18622397
- ERP1: null, competitive growth, minimal medium, Relative fitness score: 0.986 PMID:18622397
- ERP3: null, systematic mutation set, synthetic medium (synthetic complete - thr medium) PMID:12140549
- ERP5: null, competitive growth, minimal medium, Relative fitness score: 0.984 PMID:18622397
- ERV14: null, homozygous diploid, competitive growth, YPD, Relative fitness score: 0.944 PMID:15716499; null, homozygous diploid, competitive growth, YPD (16 h) PMID:16738548; null, competitive growth, minimal medium, Relative fitness score: 0.892 PMID:18622397; 4 more
- ERV15: null, competitive growth, minimal medium, Relative fitness score: 0.999 PMID:18622397; null, homozygous diploid, competitive growth, conditions that mimic Phase II of a batch fermentation (equi PMID:24040173
- ERV2: null, competitive growth, minimal medium, Relative fitness score: 0.998 PMID:18622397
- ERV25: null, competitive growth, minimal medium, Relative fitness score: 0.984 PMID:18622397; null, homozygous diploid, competitive growth, YPD PMID:23103169; null, homozygous diploid, competitive growth, synthetic oak exudate medium (OAK) PMID:23103169
- ERV29: null, competitive growth, minimal medium, Relative fitness score: 0.997 PMID:18622397
- ERV41: null, competitive growth, minimal medium, Relative fitness score: 0.992 PMID:18622397; null, homozygous diploid, competitive growth, synthetic oak exudate medium (OAK) PMID:23103169
- ERV46 (retrograde cargo receptor ERV46): null, competitive growth, minimal medium, Relative fitness score: 0.997 PMID:18622397
- ESA1: reduction of function, competitive growth, minimal medium, Relative fitness score: 0.999 PMID:18622397
- ESBP6: null, competitive growth, minimal medium, Relative fitness score: 0.994 PMID:18622397
- ESC1: null, homozygous diploid, competitive growth, YPD, Relative fitness score: 0.837 PMID:15716499; null, homozygous diploid, competitive growth, YPD (16 h) PMID:16738548; null, competitive growth, minimal medium, Relative fitness score: 0.979 PMID:18622397; 4 more
- ESC2: null, homozygous diploid, competitive growth, YPD, Relative fitness score: 0.887 PMID:15716499; null, competitive growth, minimal medium, Relative fitness score: 0.864 PMID:18622397; null, homozygous diploid, competitive growth, YPD PMID:23103169; 3 more
- ESC8: null, competitive growth, minimal medium, Relative fitness score: 0.998 PMID:18622397
- ESF2: reduction of function, competitive growth, minimal medium, Relative fitness score: 0.999 PMID:18622397
- ESL1: null, competitive growth, minimal medium, Relative fitness score: 0.983 PMID:18622397
- ESL2: null, competitive growth, minimal medium, Relative fitness score: 0.993 PMID:18622397; overexpression, competitive growth, decreased abundance within the barFLEX overexpression collection arrayed after 20 generations of poo PMID:23050238; null, homozygous diploid, competitive growth, rich medium (YPD) w/6% ethanol (ETH) PMID:23103169; 1 more
- ESS1: reduction of function, competitive growth, minimal medium, Relative fitness score: 0.998 PMID:18622397
- EST1: null, homozygous diploid, competitive growth, YPD, Relative fitness score: 0.891 PMID:15716499; null, competitive growth, minimal medium, Relative fitness score: 0.971 PMID:18622397; null, homozygous diploid, competitive growth, YPD PMID:23103169; 4 more
- EST2: null, homozygous diploid, competitive growth, YPD, Relative fitness score: 0.955 PMID:15716499; null, homozygous diploid, competitive growth, YPD (16 h) PMID:16738548; null, competitive growth, minimal medium, Relative fitness score: 0.978 PMID:18622397; 3 more
- EST3: null, homozygous diploid, competitive growth, YPD, Relative fitness score: 0.952 PMID:15716499; null, homozygous diploid, competitive growth, YPD (16 h) PMID:16738548; null, competitive growth, minimal medium, Relative fitness score: 0.938 PMID:18622397; 3 more
- ETP1: null, competitive growth, minimal medium, Relative fitness score: 0.927 PMID:18622397
- ETR1: null, homozygous diploid, competitive growth, YPD, Relative fitness score: 0.842 PMID:15716499; null, competitive growth, minimal medium, Relative fitness score: 0.861 PMID:18622397; null, homozygous diploid, competitive growth, YPD PMID:23103169; 4 more
- ETT1: null, homozygous diploid, competitive growth, YPD, Relative fitness score: 0.976 PMID:15716499; null, homozygous diploid, competitive growth, YPD PMID:23103169; null, homozygous diploid, competitive growth, glycerol medium (YPG) PMID:23103169; 2 more
- EUC1: null, competitive growth, minimal medium, Relative fitness score: 0.998 PMID:18622397
- EUG1: null, homozygous diploid, competitive growth, YPD, Relative fitness score: 0.904 PMID:15716499; null, homozygous diploid, competitive growth, YPD (16 h) PMID:16738548; null, homozygous diploid, competitive growth, YPD PMID:23103169; 4 more
- EXO5 (Exo5p): null, homozygous diploid, competitive growth, YPD, Relative fitness score: 0.854 PMID:15716499; null, homozygous diploid, competitive growth, YPD PMID:23103169; null, homozygous diploid, competitive growth, glycerol medium (YPG) PMID:23103169; 3 more
- EXO84: reduction of function, competitive growth, minimal medium, Relative fitness score: 0.994 PMID:18622397
- FAB1: null, homozygous diploid, competitive growth, YPD, Relative fitness score: 0.898 PMID:15716499; null, homozygous diploid, competitive growth, YPD PMID:23103169; null, homozygous diploid, competitive growth, glycerol medium (YPG) PMID:23103169; 3 more
- FAD1: reduction of function, competitive growth, minimal medium, Relative fitness score: 0.989 PMID:18622397
- FAF1: reduction of function, competitive growth, minimal medium, Relative fitness score: 0.971 PMID:18622397
- FAL1: reduction of function, competitive growth, minimal medium, Relative fitness score: 0.999 PMID:18622397
- FAR10: null, homozygous diploid, competitive growth, glycerol medium (YPG) PMID:23103169; null, homozygous diploid, competitive growth, synthetic complete medium (SC) PMID:23103169
- FAR11: null, homozygous diploid, competitive growth, glycerol medium (YPG) PMID:23103169
- FAR3: null, competitive growth, minimal medium, Relative fitness score: 0.998 PMID:18622397; null, homozygous diploid, competitive growth, glycerol medium (YPG) PMID:23103169; null, homozygous diploid, competitive growth, synthetic oak exudate medium (OAK) PMID:23103169
- FAR7 (Far7p): null, competitive growth, minimal medium, Relative fitness score: 0.997 PMID:18622397; null, homozygous diploid, competitive growth, glycerol medium (YPG) PMID:23103169; null, homozygous diploid, competitive growth, rich medium (YPD) w/6% ethanol (ETH) PMID:23103169; 1 more
- FAR8: null, homozygous diploid, competitive growth, glycerol medium (YPG) PMID:23103169; null, homozygous diploid, competitive growth, synthetic oak exudate medium (OAK) PMID:23103169
- FAS1: reduction of function, competitive growth, minimal medium, Relative fitness score: 0.993 PMID:18622397
- FAS2: reduction of function, competitive growth, minimal medium, Relative fitness score: 0.988 PMID:18622397
- FAT1: null, competitive growth, minimal medium, Relative fitness score: 0.95 PMID:18622397; null, homozygous diploid, competitive growth, glycerol medium (YPG) PMID:23103169; null, homozygous diploid, competitive growth, rich medium (YPD) w/6% ethanol (ETH) PMID:23103169; 1 more
- FAU1 (5-formyltetrahydrofolate cyclo-ligase): null, competitive growth, minimal medium, Relative fitness score: 0.961 PMID:18622397
- FBA1: reduction of function, competitive growth, minimal medium, Relative fitness score: 0.891 PMID:18622397
- FBP1: null, homozygous diploid, competitive growth, glycerol medium (YPG) PMID:23103169
- FBP26: null, homozygous diploid, competitive growth, glycerol medium (YPG) PMID:23103169; null, homozygous diploid, competitive growth, synthetic complete medium (SC) PMID:23103169; null, homozygous diploid, competitive growth, synthetic oak exudate medium (OAK) PMID:23103169
- FCF1: reduction of function, competitive growth, minimal medium, Relative fitness score: 0.831 PMID:18622397
- FCY1: null, competitive growth, minimal medium, Relative fitness score: 0.997 PMID:18622397
- FCY2: null, homozygous diploid, competitive growth, rich medium (YPD) w/6% ethanol (ETH) PMID:23103169; null, homozygous diploid, competitive growth, synthetic complete medium (SC) PMID:23103169; null, homozygous diploid, competitive growth, synthetic oak exudate medium (OAK) PMID:23103169
- FCY21: null, homozygous diploid, competitive growth, synthetic oak exudate medium (OAK) PMID:23103169
- FCY22: null, homozygous diploid, competitive growth, synthetic complete medium (SC) PMID:23103169
- FDC1: null, competitive growth, minimal medium, Relative fitness score: 0.979 PMID:18622397
- FDO1: null, competitive growth, minimal medium, Relative fitness score: 0.997 PMID:18622397
- FEN2: null, homozygous diploid, competitive growth, YPD, Relative fitness score: 0.842 PMID:15716499; null, homozygous diploid, competitive growth, rich medium (YPD) w/6% ethanol (ETH) PMID:23103169; null, homozygous diploid, competitive growth, synthetic complete medium (SC) PMID:23103169; 1 more
- FES1: null, homozygous diploid, competitive growth, synthetic oak exudate medium (OAK) PMID:23103169
- FET3: null, systematic mutation set, alkaline conditions (pH 8) PMID:12140549; null, systematic mutation set, synthetic medium (minimal +his/leu/ura medium) PMID:12140549; null, competitive growth, minimal medium, Relative fitness score: 0.931 PMID:18622397; 2 more
- FET4: null, homozygous diploid, competitive growth, conditions that mimic Phase II of a batch fermentation (equi PMID:24040173
- FHL1: overexpression, competitive growth, decreased abundance within the barFLEX overexpression collection arrayed after 20 generations of poo PMID:23050238
- FIG2: null, competitive growth, minimal medium, Relative fitness score: 0.873 PMID:18622397
- FIG4: null, competitive growth, minimal medium, Relative fitness score: 0.957 PMID:18622397
- FIP1: reduction of function, competitive growth, minimal medium, Relative fitness score: 0.996 PMID:18622397; overexpression, competitive growth, decreased abundance within the barFLEX overexpression collection arrayed after 20 generations of poo PMID:23050238
- FIR1: overexpression, competitive growth, decreased abundance within the barFLEX overexpression collection arrayed after 20 generations of poo PMID:23050238
- FIS1: null, competitive growth, minimal medium, Relative fitness score: 0.948 PMID:18622397
- FIT2: null, competitive growth, minimal medium, Relative fitness score: 0.995 PMID:18622397
- FKH1: overexpression, competitive growth, decreased abundance within the barFLEX overexpression collection arrayed after 20 generations of poo PMID:23050238
- FKS1: null, homozygous diploid, competitive growth, YPD, Relative fitness score: 0.9 PMID:15716499; null, competitive growth, minimal medium, Relative fitness score: 0.847 PMID:18622397; overexpression, competitive growth, decreased abundance within the barFLEX overexpression collection arrayed after 20 generations of poo PMID:23050238
